formation of structure involved in a symbiotic process
Gallus gallus, Gene Ontology annotations

The progression of an organism from an initial condition to a later condition, occurring when the organism is in a symbiotic interaction.

Identifier: GO:0044111
Parent terms: is a biological process involved in interspecies interaction between organisms
Aspect: biological process
Evidence codes: IEA electronic annotation

Genes annotated directly (1):
- NEDD4 (NEDD4 E3 ubiquitin protein ligase): involved in, IEA
